# A8 Bistratified Small-Field cell - Eye

Organism: Homo sapiens
Source: Enrichr library HuBMAP ASCTplusB augmented 2022
Set type: marker genes of a cell type
Resource: https://hubmapconsortium.github.io/ccf-asct-reporter/

Genes (107):
- PLOD3 (procollagen-lysine,2-oxoglutarate 5-dioxygenase 3)
- SEC31A (SEC31 homolog A, COPII component)
- GOLGA5 (golgin A5)
- ARF1 (ARF GTPase 1)
- RHOA (ras homolog family member A)
- DDX41 (DEAD-box helicase 41)
- CBX3P4 (CBX3 pseudogene 4)
- CRELD1 (CRELD disulfide isomerase 1)
- TMPRSS15 (transmembrane serine protease 15)
- VAMP3 (vesicle associated membrane protein 3)
- SYT2 (synaptotagmin 2)
- WASHC2A (WASH complex subunit 2A)
- SLC17A8 (solute carrier family 17 member 8)
- NEUROG2 (neurogenin 2)
- PLIN3 (perilipin 3)
- NUCB1 (nucleobindin 1)
- NPTN (neuroplastin)
- SND1 (staphylococcal nuclease and tudor domain containing 1)
- GYPB (glycophorin B (MNS blood group))
- CALB2 (calbindin 2)
- CARS1 (cysteinyl-tRNA synthetase 1)
- TWF1 (twinfilin actin binding protein 1)
- TADA3 (transcriptional adaptor 3)
- POLH (DNA polymerase eta)
- GDI1 (GDP dissociation inhibitor 1)
- COPA (coat protein complex I subunit alpha)
- TPD52L2 (TPD52 like 2)
- PVALB (parvalbumin)
- TM9SF4 (transmembrane 9 superfamily member 4)
- ADIPOR1 (adiponectin receptor 1)
- FAM114A1 (family with sequence similarity 114 member A1)
- PKM (pyruvate kinase M1/2)
- ALAS2 (5'-aminolevulinate synthase 2)
- LRRC59 (leucine rich repeat containing 59)
- RNF41 (ring finger protein 41)
- GOLGA3 (golgin A3)
- SEL1L (SEL1L adaptor subunit of SYVN1 ubiquitin ligase)
- ZC3HAV1 (zinc finger CCCH-type containing, antiviral 1)
- CSRP1 (cysteine and glycine rich protein 1)
- LHCGR (luteinizing hormone/choriogonadotropin receptor)
- MYL12A (myosin light chain 12A)
- RAB1B (RAB1B, member RAS oncogene family)
- EXOC7 (exocyst complex component 7)
- TVP23CP1 (TVP23C pseudogene 1)
- SUPT5H (SPT5 homolog, DSIF elongation factor subunit)
- PARVA (parvin alpha)
- EBF3 (EBF transcription factor 3)
- ACLY (ATP citrate lyase)
- VAMP7 (vesicle associated membrane protein 7)
- SEC13 (SEC13 homolog, nuclear pore and COPII component)
- SATB2 (SATB homeobox 2)
- AC002400.1
- SSH1 (slingshot protein phosphatase 1)
- PCYT1A (phosphate cytidylyltransferase 1A, choline)
- MAT2A (methionine adenosyltransferase 2A)
- HDLBP (high density lipoprotein binding protein)
- ILRUN (inflammation and lipid regulator with UBA-like and NBR1-like domains)
- ENTPD6 (ectonucleoside triphosphate diphosphohydrolase 6)
- CORO1C (coronin 1C)
- CAP1 (cyclase associated actin cytoskeleton regulatory protein 1)
- ZDHHC9 (zDHHC palmitoyltransferase 9)
- PPIB (peptidylprolyl isomerase B)
- YARS1 (tyrosyl-tRNA synthetase 1)
- NR2E1 (nuclear receptor subfamily 2 group E member 1)
- CRABP1 (cellular retinoic acid binding protein 1)
- TMEM43 (transmembrane protein 43)
- FAM120A (family with sequence similarity 120 member A)
- LARP1 (La ribonucleoprotein 1, translational regulator)
- RNF6 (ring finger protein 6)
- SIMC1 (SUMO interacting motifs containing 1)
- GGA3 (golgi associated, gamma adaptin ear containing, ARF binding protein 3)
- ZBTB4 (zinc finger and BTB domain containing 4)
- UBE2Z (ubiquitin conjugating enzyme E2 Z)
- TGOLN2 (trans-golgi network protein 2)
- ERBIN (erbb2 interacting protein)
- BRD2 (bromodomain containing 2)
- SRPRA (SRP receptor subunit alpha)
- TFG (trafficking from ER to golgi regulator)
- TIMP2 (TIMP metallopeptidase inhibitor 2)
- CTTN (cortactin)
- NBR1 (NBR1 autophagy cargo receptor)
- SIGMAR1 (sigma receptor chaperone 1)
- ASCL1 (achaete-scute family bHLH transcription factor 1)
- ARCN1 (archain 1 coat protein complex I subunit delta)
- MOB3A (MOB kinase activator 3A)
- MAVS (mitochondrial antiviral signaling protein)
- ARFGAP3 (ARF GTPase activating protein 3)
- DCTN1 (dynactin subunit 1)
- PRRC1 (proline rich coiled-coil 1)
- GLG1 (golgi glycoprotein 1)
- PYGB (glycogen phosphorylase B)
- RSU1 (Ras suppressor protein 1)
- RAX (retina and anterior neural fold homeobox)
- AC240274.1
- COLGALT1 (collagen beta(1-O)galactosyltransferase 1)
- CD151 (CD151 molecule (Raph blood group))
- MON1B (MON1 vesicular trafficking associated B)
- ATOSB (atos homolog B)
- SERINC3 (serine incorporator 3)
- WDR1 (WD repeat domain 1)
- ITPRIPL2 (ITPRIP like 2)
- FKBP9 (FKBP prolyl isomerase 9)
- ACTR2 (actin related protein 2)
- RAB5A (RAB5A, member RAS oncogene family)
- UGP2 (UDP-glucose pyrophosphorylase 2)
- PIK3C2G (phosphatidylinositol-4-phosphate 3-kinase catalytic subunit type 2 gamma)
- RP11-17G11.1
